Relations of Homo sapiens ADAM17 in curated interaction databases, through Pathway Commons

ADAM17 interacts with A1BG (BIND) [PMID 15280379]; ABL1 (BIND) [PMID 15280379]; AGRN (BioGRID) [PMID 29872149]; APP (IntAct) [PMID 9774383]; BCAP31 (BioGRID) [PMID 34079125]; BRPF3 (BioGRID) [PMID 31753913]; CA10 (BioGRID) [PMID 33961781]; CAMK2G (IntAct/BioGRID) [PMID 32707033]; CANX (BioGRID) [PMID 35271311]; CCL17 (BioGRID) [PMID 33961781]; CD81 (IntAct) [PMID 32900848]; CD9 (IntAct) [PMID 26686862, 30455686]; CDH1 (BioGRID) [PMID 25468996]; CFTR (IntAct/BioGRID) [PMID 26618866, 36012204]; CLEC2B (BioGRID) [PMID 33961781]; CRK (BIND) [PMID 15280379]; CUL3 (BioGRID) [PMID 35563538]; CX3CL1 (BioGRID) [PMID 33961781]; DCC (BioGRID) [PMID 33961781]; DEFA1 (BioGRID) [PMID 33961781]; DEFA1B (BioGRID) [PMID 33961781]; DERL1 (BioGRID) [PMID 34079125]; DLG1 (BIND/IntAct/BioGRID/HPRD) [PMID 12668732, 18930083]; DNASE1L1 (BioGRID) [PMID 33961781]; ECEL1 (BioGRID) [PMID 33961781].
ADAM17 interacts with EDDM3A (BioGRID) [PMID 33961781]; EED (BioGRID) [PMID 23317503]; ERBB4 (HPRD) [PMID 15534001]; FBXO2 (BioGRID) [PMID 33961781]; FBXO6 (BioGRID) [PMID 22268729, 32409323]; FHL2 (HPRD) [PMID 16619241]; FHOD1 (BIND) [PMID 15280379]; HNRNPH1 (BioGRID) [PMID 26760575]; HSD17B11 (BioGRID) [PMID 34079125]; INSL5 (IntAct/BioGRID) [PMID 28514442, 33961781]; ITGAV (IntAct) [PMID 30455686]; ITGB1 (IntAct) [PMID 22413019, 30455686]; JAG1 (IntAct) [PMID 23375636]; LMAN2L (IntAct/BioGRID) [PMID 28514442, 33961781]; LRRC3 (IntAct/BioGRID) [PMID 28514442, 33961781]; MAD2L1 (BIND/IntAct/BioGRID/HPRD) [PMID 10527948, 11741929]; MAD2L2 (HPRD) [PMID 10527948]; MAPK1 (BioGRID) [PMID 12058067]; NCR3 (BioGRID) [PMID 33961781]; NOTCH1 (HPRD) [PMID 10882063]; OTULINL (BioGRID) [PMID 31056421]; PACSIN1 (IntAct) [PMID 25036101]; PACSIN2 (IntAct) [PMID 25036101]; PACSIN3 (IntAct) [PMID 25036101]; PDIA3 (IntAct/BioGRID) [PMID 17170699].
ADAM17 interacts with PDPK1 (IntAct/DIP) [PMID 16641105]; PTCH1 (BioGRID) [PMID 26186194]; PTPN3 (IntAct/HPRD) [PMID 12207026]; PXN (BioGRID) [PMID 23317503]; RAB7A (BioGRID) [PMID 34432599]; RHBDF2 (BioGRID) [PMID 31177093]; RLN1 (BioGRID) [PMID 33961781]; RNF4 (BioGRID) [PMID 29180619]; RPN2 (BioGRID) [PMID 34079125]; SDF2L1 (BioGRID) [PMID 33961781]; SDK2 (IntAct/BioGRID) [PMID 28514442, 33961781]; SEC61B (BioGRID) [PMID 34079125]; SEC62 (BioGRID) [PMID 34079125]; SH3D19 (BIND/HPRD) [PMID 15280379]; SNX18 (IntAct) [PMID 25036101]; SNX33 (IntAct) [PMID 25036101]; SNX9 (IntAct) [PMID 25036101]; SRC (IntAct/DIP) [PMID 16641105]; ST8SIA4 (IntAct/BioGRID) [PMID 28514442, 33961781]; TGFA (IntAct/BioGRID/HPRD) [PMID 11823465, 18930083, 25241761]; TGOLN2 (BioGRID) [PMID 35696571]; TIMP3 (BioGRID/HPRD) [PMID 12044879, 33961781]; TMEM106A (BioGRID) [PMID 33961781]; TNF (HPRD) [PMID 12135369]; TNFRSF1A (BioGRID) [PMID 17010968].
ADAM17 interacts with TNFRSF1B (BioGRID) [PMID 17010968, 36185580]; TNFSF11 (HPRD) [PMID 10224132]; TRIM67 (BioGRID) [PMID 36215168]; TSPAN12 (IntAct) [PMID 19587294]; TSPAN15 (IntAct) [PMID 26686862]; TSPAN5 (IntAct) [PMID 26686862].